SOX11 (SRY-box transcription factor 11)
Homo sapiens, ChEA3 tissue library, skin

Content: genes co-expressed with the factor in samples of this tissue

Co-expressed genes (300):
DPYSL5, SOX3, TMEM151B, IGDCC3, NCAN, KLHDC8A, CRB2, TTYH1, SOX1, CELF3, POU3F2, CTNND2, EN2, POU3F4, SEMA5B, SPSB4, GBX2, PRTG, RFX4, TUBA1A, PAX5, APC2, NES, IGFBPL1, RP11-216N14.5,
ILDR2, CNTFR, CNPY1, CPNE4, PCDH19, LRRC55, NXPH1, LRRC4B, EFCC1, PLCH1, GSX1, SMOC1, TOX3, BTBD17, KCNC1, LRRTM3, HNRNPUP1, CCDC177, RGMA, PEG10, DCC, BASP1P1, MSI1, TRAPPC13P1, ST8SIA2,
PCDH8, SCRT1, NEUROG2, PCDH15, POU3F3, KCNQ2, CRMP1, PTPRZ1, NKAIN4, CACNG4, TAAR3P, ST6GALNAC5, TMEM121B, DPYSL4, WSCD1, APLP1, TMEM200C, COL2A1, PTPRD, SEPTIN3, BRSK2, MARCKSL1, MEX3A, RHBDL3, SHD,
TUBB2B, KCNH8, DTX4, LY6H, EPCIP, RP1-161N10.1, CACNG7, FGFBP3, FIGNL2, SALL2, GAP43, GREB1, ZNF423, PNMA2, FXYD6, TRIM24, PREX1, CKB, MMD2, SOX21, MACROH2A2, CTC-398G3.6, GNG4, EFNA2, RP11-364B14.3,
GREB1L, GALP, CRABP1, CTXN1, GRM3, PTPRN2, TMSB15A, GXYLT1P3, FZD3, RP11-341A11.3, NXPH2, MAGI1, PTN, BSN, IGF2BP1, MTTP, RP11-96L14.8, SNAI1P1, PPM1E, MAPK10, TSPAN18, SORBS2, CBX2, LRIG1, CENPV,
NLGN3, DCAF12L2, OR5AK4P, DBX1, NASP, ZSCAN1, KLHL14, MLC1, TSPAN11, STMN3, MED15P8, TAGLN3, CNIH2, SLC8A3, ADGRL2, NEFM, LGI2, SLC35F1, MDK, HMGN2P6, PHF21B, TENM3, LPL, OR5AK2, MGAT3,
MYH10, PATZ1, ARK2C, RCOR2, ASCL1, B4GALNT4, NKAIN1, TTBK1, KIF1B, SHC3, BHLHE23, RPRML, NEFL, FAT3, MAGEL2, RP11-56P9.5, CAMKV, ZIC1, ANKRD63, NEUROG3, CRISPLD1, PLEKHG4B, HMGN2P3, NELL2, CHD7,
SRGAP3, B3GAT1, ABAT, PRR36, RP11-434H6.2, HIC2, CPLX2, KIF5C, COL9A1, PROM1, DCX, RP11-344E13.1, PDZD4, GPC2, GRIN2B, MSI2, LYPD1, TEAD2, RP11-1221G12.2, SNX18P13, PLPPR3, SKIDA1, CTNNA2, IL17RD, SNRPGP2,
ADGRV1, CALB1, UBE2SP1, PGBD5, FREM1, MTCL3, ILF3, BCL9, TMEM132B, ELAVL3, FAM131B, RNF157, ZNF48, CNN2P2, CCNJ, CDH2, SIPA1L2, LMNB1, CDO1, GAREM2, LRRN1, DUX4L45, KISS1R, SALL1, TRIM53CP,
UBE2E3, CHRNB2, RP11-72M10.7, SMO, EZH2, HRH3, NPAS3, NINL, FABP7, AC007326.9, CADM2, SOX2, ZMAT4, OLFM3, SSBP3, NXF4, CACNG5, RND2, ELFN1, NR5A1, ADD2, VANGL2, SLIT1, HUNK, FAM171A2,
CACNG8, NECAB2, ZBTB12, OLIG1, SOX8, PODXL2, KHDRBS2, HMGN2P15, STOX2, E2F5, ABTB2, DCHS1, SPRY2, ZNF532, TIMELESS, TMEM178A, QKI, TMEM169, DOT1L, KCNJ4, CELSR3, MYCN, CYP26A1, APBA2, CASKIN1,
DPF1, LRRC3B, SFPQ, TMEM178B, NRGN, FOXD4L4, LRRC4, TCF12, KLHL23, RGS8, ADCYAP1R1, FAM181A, ACVR2B, ISYNA1, UNC13A, CCDC182, HDAC2, XKR7, TRIM49B, OR5AO1P, EFNB3, PSPC1, PSIP1, PBX1, CXXC4
